Organism: Mus musculus
Source: DIANA-TarBase v9

Targets supported by HITS-CLIP (1305):
Slc30a5, Sh3bp2, Kmt2d, Naa60, Stat3, Gspt1, Zmiz1, Lmbr1l, Xrn1, Ankrd17, Dcaf12, Scpep1, Neb, Tbrg1, Cdkn1a, Erbin, Slc25a45, Cep350, Epb41l2, Larp4b, Mycl, Nmt2, Sgpl1, Tmem214, Nox4,
Trappc1, Smarcc1, Cryab, Lcor, Luc7l3, Ssr3, Luzp1, Pcdh7, Spty2d1, Zfp652, Trabd, Net1, Ttn, Galnt7, Tspan9, Slc8a1, Cebpb, Camkk2, Csnk1g1, Mxd4, Bcl2l1, Ezh1, Clcf1, Tbc1d20, Tada2b,
Psmd3, Zfp91, Ethe1, BC005537, Pan3, Adam19, Specc1, Zbtb12, Nxt2, Flnb, Ctsd, Col5a2, Fxr1, Gm20716, Nap1l4, Mark2, Nes, Tcf4, Smad1, S100pbp, Nrf1, Wls, Acvr2a, Myo10, Usb1,
Wapl, Gatad2a, Tmem167, Stt3a, Gnl2, Cct8, Tpcn1, Jmy, Phlpp2, Ttc14, Zfp207, Brwd1, Msl1, Cdc42ep3, Slc26a2, Myc, Usp19, Zfp385a, Man1a2, Met, Cmklr1, Pnpla8, Gse1, Extl3, Lpl,
Traf7, Smurf2, Isg20l2, Cbfb, Cpeb3, Pan2, Lig3, Zfp282, Sdc4, Ostf1, Dhcr7, Zfhx3, Eea1, Abraxas2, Mphosph8, Eif1ad, Smyd5, Nip7, Osbpl8, Septin8, Chd9, Atp2a2, Gpc1, Gars1, Trappc2b,
Lamc2, Pkd1, Ccnd3, Sertad2, Galnt1, Dyrk1a, Trip12, Atf2, Pskh1, Zzz3, Tmub2, Kcnn4, Dclk1, Plekhg5, Obscn, Tigd5, Polr3d, Gdf11, Gatm, Afg1l, Ccdc71l, Ppfibp1, Snx13, Tor1aip2, Ppp2cb,
Klf9, Hspa4, Stk25, Naa15, Son, Dusp10, Col3a1, Xirp1, Lamp2, Zfp36, Synj1, Postn, Ski, Wee1, Tent4b, Celf2, Nup210, P2rx4, Ctsb, Cpeb4, Pim1, Itgb1, Med13, Eif4h, Megf10,
Mgat3, Ywhae, Skap2, Ppt2, Dag1, Atl3, Enc1, Dlc1, Pxdn, Vps54, Armcx4, Tbl1xr1, Crebzf, Timm29, Psmd13, Brd3, Zfp703, Lin7c, Bcar3, Elp2, Btbd3, Cep85, Akap13, Anapc5, Brd1,
Slc25a3, Bltp3a, Nr3c1, Uso1, Chd3, Pkn2, Arid4b, Bcor, Med12, Cep85l, Psme4, Marchf7, 2900026A02Rik, Frs2, Arhgef40, Rac1, Sh3pxd2a, Lrch3, Slc41a2, Irf2, Pakap, Josd1, Magi3, Fndc3a, Ablim3,
Sema4c, Rbm25, Ccdc88a, Ptgr3, Mindy2, Bmi1, Sdha, Cpsf7, Rab31, Atg9a, Mgat5, Atp1a2, Usp47, Smagp, Dnajb14, Fam222b, Taf1, Slc39a3, Kat7, Trp53inp1, Baiap2l1, Rnf13, Hnrnpa2b1, Abcc1, Usp34,
Axin1, Kdm3a, Cpeb2, Get1, Rrm2, Setd5, Vma21, Tial1, Wdr82, Mical2, Adgra2, Ndfip2, Fbxl3, Zfp655, Cs, Sesn3, Dennd6a, Ttc3, Plaa, Oxr1, Septin2, Col1a2, Jade2, Golt1b, Ckm,
Ndfip1, Ehbp1l1, Hif1an, Cog3, Egr1, Cyth3, Hectd1, Prpf8, Arhgef2, Zfhx4, Ppp1r18, Plod2, Tmem165, Rab5if, Hs6st1, Eaf1, Bmpr2, Klc2, Hs2st1, Mapre1, Sec24a, Rin1, Herc1, Tes, Birc6,
Zmym2, Epha4, Pex13, Vcl, Bdp1, Caprin1, Arrb1, Zfp568, Arl6ip6, Cdk14, Lpcat3, Trmt2a, Rab10, Popdc3, Zc3h15, Dhx15, Nucks1, Lasp1, Ogt, Txn2, Zbtb39, Nudt21, Pdia6, Selenof, Ago3,
Specc1l, Bltp1, Ppp3cb, Arhgef10l, Ankrd11, Ap3d1, Golga3, Lrrfip2, Srsf1, Chst11, Lmf2, Mideas, Rab7, Susd6, Rabep1, Mosmo, Rps6kb1, Arid2, Anapc1, Tns1, Pcdhga12, Lrif1, Nbeal1, Nav1, Atp5f1b,
Exoc4, Camta2, Ppp2r3a, Orc5, Pds5a, Castor2, Arfgef1, Alkbh5, Rabgap1, Rps11, Stil, Cav2, Ssh1, Ccny, Ogdh, Tfdp1, Pacs2, Drosha, Ryr1, Ranbp10, H2bc12, Stk4, Zranb1, Zdhhc9, Itga3,
Tpr, Arrdc3, Fscn1, Gigyf1, Osgin2, Rnf167, Cd82, Amot, Ctnnb1, E2f3, Tmem170b, Med13l, Atf4, Fgfr1op2, Ptpn11, Irs1, Rbm33, Sgpp1, Smc5, Supt6, Yod1, Ints4, Abcg1, Maml1, Rbbp6,
Pik3ca, Ccdc8, Pkn1, Macf1, Dtx3, Grk2, Pcyox1l, Hoxc6, Ttc17, Mbnl2, Adam17, Cnnm4, Med1, Orc2, Rc3h1, Ifi47, Abhd13, 2410004B18Rik, Ulk2, U2af2, Aak1, Hrc, Tnrc18, N4bp2, Xpr1,
Anxa5, Hdac4, Plk3, Rbm27, Kctd5, Uggt2, Tle3, Eprs1, Lmbrd2, Sel1l, Smndc1, Spag9, Dmtf1, Vps37a, Phf3, Wdr45b, Edem1, Yipf6, Lbh, Rbm15b, Frmd4a, Foxo1, Lpp, E2f7, Plxna2,
Egr3, Rasal2, Mga, Btaf1, Bpnt2, Sdc1, Rbm17, Zbed6, Eif4e2, Nadk2, Ulk1, Pgpep1, Wdr26, Nfya, Mims1, Arhgap23, Tbx15, Spsb2, P4ha1, Mier1, Pacsin2, Rc3h2, Cacna2d1, Avl9, Fam135a,
Ash1l, Naa30, Far1, Fndc5, Lrrc47, Mob1a, Rps6ka3, Mbnl1, Asap1, Tmed9, Srp72, Ptpn14, Mrpl39, Tmem259, Lars2, Aldh1l2, Zfp281, Hipk3, Cdk8, Clk4, Ubqln2, Nbeal2, Arf1, Slc31a1, Npepps,
Ddb1, Strn, Gnaq, Txndc5, Rab22a, Rtf1, Gm28043, Rnf6, Ube2r2, Pum1, Zfp507, Tjp1, Ago2, Ppp1r15b, Tceal9, Wbp1l, Ptgs1, Ccar1, Sulf1, Srp14, Cggbp1, Rab14, Ubxn4, Dcaf8, Cdk6,
Cldnd1, Bach2, Matr3, Sgms2, B4gat1, Etf1, Kansl2, Atxn10, Kdm3b, Ip6k3, Zfp445, Smc1a, Tmem59, Naa25, Polr2a, Asph, H1f2, Ece1, Per1, Zmiz2, Sec23ip, Wwtr1, Pnn, Pgrmc1, Prrc2c,
Obsl1, Clic1, Cd44, Pmepa1, Yy1, Cbx6, Uhmk1, Xtbd1, Bin1, Papola, Ago1, Vcan, Ndufa5, Pou2f1, Mtf2, Mybph, Klhl24, Sema7a, Sav1, Anln, Zfp710, Ippk, Lrig1, Inppl1, Pgm2,
Esyt2, R3hdm2, Ipo5, Myod1, Ccn4, Stag2, Dab2, Trim55, Usp1, Scd2, Tnpo2, Arl8a, Qser1, Rabl2, Arhgap21, Virma, Tsn, Chst15, Pum2, Ark2c, Scamp5, Sp1, Fubp1, Smc3, Grn,
Hivep2, Mcl1, Klf10, Noazfp, Psmc3, Marchf6, Trappc8, H4c14, Tbc1d22b, Ndufs7, Sh3d19, Bmp2k, Top2b, Mknk2, Rlim, Fbxo30, Myom1, Arhgap5, Trim33, Arb2a, H2ac4, Myorg, Nfat5, Ptar1, Slc29a3,
0610030E20Rik, Mex3c, Trappc3, Ppp6c, Hsp90ab1, Zfp516, Ecpas, Spg21, Abce1, Ppp6r1, Ubn1, Cant1, Deptor, Ptgr2, Cnot6, Rab34, Golm2, AI597479, Zfp280b, Ubn2, Celsr1, Mknk1, Vcpip1, Gpam, Taok3,
Cdk7, Celf1, Slc7a2, Dip2b, Nsd1, Ppp2r2a, Mdn1, Bbx, Chd2, Cask, Dennd4a, Thoc1, Sppl3, Kdm5b, Acbd3, Zfp827, Pde3a, Khnyn, Ltbp3, Arid5a, Acta2, Ahdc1, Smarca4, Zfp608, Slc4a7,
Myh9, Tab3, Sacm1l, Ash2l, Dmxl1, Pik3r3, Rap1gds1, Zswim8, Api5, Vps36, Gfpt1, Gtf2f1, Col25a1, Dvl3, Fhip1a, Col5a3, Notch2, Bicd2, Sdf2, Samd4, Tardbp, Plagl2, Invs, Myom2, Fam168b,
Il6st, Fbxo11, Mtdh, Msl2, Rapgef1, Patl1, Nav2, Lbr, Klhl41, Hnrnpab, Cited2, Tmem45a, Nr2c2, Tasor2, Chd7, B4galt5, Zfp740, Klhl21, Inhbb, Zfp292, Plk1, Rbfox2, Zfp113, Grk6, Qsox1,
Ptpn4, Cdc73, Fndc1, Zbtb18, Slc12a2, Ssr1, Kctd3, Sh3bgrl, Pcgf3, Cd47, Ddi2, Atxn1l, Eif4a3, Atxn2, E2f6, Ivns1abp, Rev1, Gys1, Kpna1, Kmt2e, Ifnar1, Ccnd2, Naa50, Trim25, Asxl1,
Flii, Hycc1, Rnmt, Cers6, Trim37, Sulf2, Chrnd, Ggnbp2, Fnbp1l, Pikfyve, Fbxw2, Cand1, Wnk1, Flna, Sptan1, Mcu, Zc3h18, Pip4k2a, Ing5, Kmt5b, Jarid2, Syncrip, Dnajc13, Pura, Smad3,
Ide, Pik3cb, Ddx3x, Usf3, Plcg1, Pten, Kcnj2, Huwe1, Nacc1, Pa2g4, Mast4, Hspg2, Cpne2, Cyld, Mettl25b, Bdnf, Psma6, Suz12, Crip2, Tfrc, Senp6, Rhoq, Clip1, Plxnb2, Chd4,
Morf4l2, Stard7, Ston1, Fam20a, Slc6a6, Ino80d, Flot1, Ctsl, Rhot2, Rap2b, Vamp2, Pde7a, Zmat3, Lix1l, Npat, Rb1cc1, Sirt2, Cmtm4, Fbxw5, Smad5, Otud1, Pias2, Hip1, Lama5, H3f3b,
Atp6v1a, Dst, Atf7, Idh3a, Prep, Pbxip1, Nfatc3, Traf6, Bhlhe40, Pomp, Cdk5rap1, Csde1, Ahr, Nbr1, Gsk3b, Dcaf10, Nup62, Kdelr3, Cnot9, Gramd1b, Myo18a, Srrm2, Rab2a, Rbl2, Setd1a,
Seh1l, Six4, Sdcbp, Snd1, Angpt1, Brd10, Ldha, Zfand3, Mbtd1, Myh1, Pls3, Mmp2, Trak1, Ube2k, Ptprs, Leng8, Crk, Kdm7a, Adcy6, Phldb1, Zeb1, Eif3l, Cyb5b, Lsm14a, Zfp770,
Mapre3, Ptpra, Flnc, 2310061I04Rik, Yars1, Ftl1, Crtap, Inpp4b, Eif5b, Prpf4b, Fam114a1, Scrn1, Mtf1, Mettl6, Cemip2, Gabarap, Hspa12a, Mief1, Srebf2, Loxl2, Med14, H13, Anxa6, Srcap, Tax1bp1,
Ro60, Kif1b, Lrp10, Tmem248, Dcaf1, Map4, Zbtb37, Zyg11b, Smarce1, Fam3c, Usp31, Dlgap4, Lrrc8a, Inhba, Prune2, Mars1, Tns3, Arhgdia, Cdc42ep2, Nsd3, Ubxn7, Zfr, Pbrm1, Atrn, Gnptab,
Myo1e, Cct6a, Uxs1, Trio, Pcbp2, Apc, Ptpn3, Trim8, Tcf7l2, Dll1, Knstrn, Zcchc24, Tbck, Emp1, Ralgapb, Fgfr1, Morc3, Lrp1, Edem3, Ptbp3, Atp6v0a1, Hnrnpll, Utp6, Ilrun, Parva,
Ubr4, Csnk2a2, Zkscan17, Cdc42bpb, Ube2e2, Ddx5, Ldlr, Kdm6a, Dip2c, Camsap2, Hdac2, Ddhd1, Dzip3, Tram1, Baiap2, Kif5c, Zfp322a, Ube2g1, Pcbp4, Abr, Bace1, Mybl1, Itfg1, Aqr, Ell2,
Hspa5, Epc1, Itga7, Tmem70, Tenm3, Fbxo3, Cpne8, G2e3, Ubfd1, Fat1, Numbl, Cnot12, Mtss2, Dio2, Brwd3, Usp38, Hspa4l, Tbcel, Ppp6r3, Tnrc6a, Clasp2, Lifr, Ndel1, Zhx3, Ccdc28a,
Zbtb4, Smarcd2, Ythdf3, Aff4, Slc6a8, Kbtbd2, Dicer1, Max, Sec63, Pdik1l, Ssh2, Homez, Ncoa2, Ube2j1, Mmd, Col6a1, Jmjd6, S1pr2, Kantr, 1110002E22Rik, Efhd2, Hmgcs1, Sdc2, Copg2, Sbno1,
Ubp1, Sppl2a, Aup1, Nufip2, Slc25a51, Trim35, Nfib, Ncoa1, Tob1, Zfp451, Chic2, Srek1ip1, Atp6v0d1, Pbx1, Irf4, Zbtb47, Golgb1, Eif3c, Atp13a1, Cdk5r1, Nploc4, Tnrc6c, Cmtr1, Ssx2ip, Jph1,
Mkln1, Atp5f1a, Hoxc5, Cd3e, Rev3l, Cast, Stat5b, Mprip, Zfyve1, Mfsd2a, Wipf2, Triobp, Chsy1, Cttn, Zfp217, Coq10b, Vezf1, Sowahc, Thoc2, Mtpn, Zfp36l1, Nup50, Tsc22d2, Braf, Cald1,
Dhx36, Oxct1, Sos2, Natd1, Fam91a1, Lats2, Atxn7, Otud4, Utp23, Ankrd50, S100a4, Pcm1, Pdzd8, Bcl9, Rnf214, Septin7, Bcl2l11, Elovl5, Nf1, Nras, Tead1, Arhgap42, Hdac3, E2f2, Cul5,
Dpp4, Prmt2ip, Tanc2, Nid1, Prrc1, Slc25a12, Ctxnd1, Hdac7, Igfn1, Cdc37l1, Vdac1, Hivep1, Rapgef2, Lpin2, Clock, Prrx1, Gli3, Acat2, Diaph2, Rab8a, Myh3, Zbtb20, Yju2b, Tnrc6b, Resf1,
Mylip, Wdr70, Foxk2, Pfkm, Ube2q1, Cdk17, Hipk1, Spry1, Gtf2h3, Kdm6b, Ank, Tnks2, Abl2, Nmt1, Akap6, Samd8, Kmt2b, Ybx3, Glg1, Smg7, Tef, Gpr174, Dnaja4, Kmt2a, Fads2,
Creb1, C1qtnf6, Phf10, Wasf2, Sf1, Psma2, Nid2, Cdk13, Nfic, Arid5b, Scamp1, Ddx54, Col6a3, Psap, Rbms1, Cdk16, Mapkap1, Skil, Pdp1, Clk2, Rarg, Lamc1, Ufl1, Uimc1, Pcf11,
Sorbs1, Stk38, Ube2e3, Ppp4r3b, Rprd2, Acbd5, Kif21b, Cul1, Prkd3, Tln2, Bsg, Dld, Klhl42, Synrg, Fbxl18, Pggt1b, Ankrd13c, Senp2, Slc30a7, Abcb7, Tlk1, Fkbp10, Rhobtb3, Lman1, Chrng,
Kdm4b, Btbd7, Faf2, Myh8, Fkbp14, Tut1, Smarca2, Rpgrip1l, Pak2, Socs5, Gprc5c, Cdip1, Cflar, Plxna1, Eif4ebp1, Peak1, Ugdh, Gm57857, Rreb1, Cipc, Cc2d1a, Iffo2, Ccnc, Scyl1, Nptn,
Slc16a1, Jmjd1c, Zfp367, Unc45b, Epg5, Ammecr1l, Mest, Lamp1, Zhx1, Matn2, Golga2, Dnmt3a, Immt, Ablim1, Hnrnpul2, Rtca, Cdon, Col5a1, Fam117b, Canx, Gtf2e2, Lyar, Pi4ka, Tomm70a, Lims1,
Hnrnpa1, R3hdm1, Med9, Srpra, Irs2, Rictor, Uqcrc2, Tmem123, Rnf145, Nfam1, Mdh1, Ppp1cb, Bptf, Ddx1, Adamts4, Rara, Samtor, Trps1, Taok2, Eif4enif1, Col1a1, Cplx2, Cct2, Satb2, Map4k4,
Vkorc1l1, Hnrnpu, Nrep, Map2k7, Adnp, Gls, Atf6, Alg3, Slc40a1, Csnk1a1, Shmt2, Rexo1, Ptcd3, Igf1r, Spin1, Gnb1, Ppm1f, Aebp1, Kmt2c, Pabpc1, Cds2, Snx12, Fem1c, Wnt9a, Obi1,
Sec16a, Ly6c1, Acsl3, Ranbp2, Ptpn12

Targets supported by qCLASH (1):
- Tmem38b (transmembrane protein 38B)

microRNA: mmu-miR-10b-5p
